Organism: Sus scrofa
Source: Gene Ontology annotations
Aspect: cellular component
Evidence codes: IEA electronic annotation

Genes annotated directly (1):
- CAV2 (caveolin 2): part of, IEA

GO term: caveolar macromolecular signaling complex
A complex composed of proteins required for beta adrenergic receptor activation of protein kinase A. It includes the Cav 12. subunit of L-type calcium channel, protein kinase A regulatory subunit 2(PKAR2), adenyl cyclase, beta-adrenergic receptor, G-alpha-S, protein phosphatase 2A (PP2A) and caveolin 3 (CAV3).
Identifier: GO:0002095
Synonyms: caveolar macromolecular signalling complex
Parent terms: is a plasma membrane protein complex; part of caveola
